# lead ion binding

Organism: Homo sapiens
Source: Gene Ontology annotations
Aspect: molecular function
Evidence codes: EXP inferred from experiment; IDA direct assay; IMP mutant phenotype

Binding to lead (Pb) ions.

Genes annotated directly (3):
- ALAD (aminolevulinate dehydratase): enables, EXP PMID:11032836
- PLSCR1 (phospholipid scramblase 1): enables, IDA PMID:23659204
- PLSCR3 (phospholipid scramblase 3): enables, IMP PMID:31769662

Identifier: GO:0032791
Parent terms: is a metal ion binding
